# TUFM

Organism: Homo sapiens
Source: miEAA, NPInter mature

microRNAs (16):
- hsa-miR-1909-3p
- hsa-miR-519e-3p
- hsa-miR-324-3p
- hsa-miR-507
- hsa-miR-28-3p
- hsa-miR-615-3p
- hsa-miR-345-5p
- hsa-miR-136-3p
- hsa-miR-557
- hsa-miR-186-3p
- hsa-miR-552-3p
- hsa-miR-561-3p
- hsa-miR-1197
- hsa-miR-515-3p
- hsa-miR-4269
- hsa-miR-339-5p
